# Fructose Intolerance, Hereditary

Organism: Homo sapiens
Source: PathWhiz, Enrichment Map gene sets

Genes (18):
AKR1B1, ALDOA, ALDOB, FBP1, FCSK, FPGT, GFUS, GMDS, GMPPB, HK1, KHK, MPI, PFKFB1, PFKL, PHPT1, PMM1, SORD, TPI1

Identifier: PW000702
